GO term: lipid exchange activity
Species: Rattus norvegicus
Database: Gene Ontology annotations
Description: Enables the transfer of a specific lipid molecule from one membrane to another, coupled with the simultaneous counter-transfer of a different lipid molecule in the opposite direction.
Identifier: GO:7770011
Parent terms: is a lipid transfer activity
Child terms with annotated genes: phosphatidylserine-phosphatidylinositol-4-phosphate exchange activity (6); phosphatidylinositol-4-phosphate-cholesterol exchange activity (1)
Aspect: molecular function
Evidence codes: ISO sequence orthology

Genes annotated directly (1):
- Osbpl3 (oxysterol binding protein-like 3): enables, ISO

Further genes annotated to more specific terms (7):
- Osbpl9 (oxysterol binding protein-like 9)
- Osbpl8 (oxysterol binding protein-like 8)
- Osbpl10 (oxysterol binding protein-like 10)
- Osbpl5 (oxysterol binding protein-like 5)
- Osbp (oxysterol binding protein)
- Osbpl11 (oxysterol binding protein-like 11)
- Osbpl6 (oxysterol binding protein-like 6)
